Organism: Homo sapiens
Source: TargetScanHuman 8.0
Method: default predictions from seed matches in 3' UTRs; a lower score predicts stronger repression

Cumulative weighted context++ score -0.4 or lower (48):
MBNL3, ZNF652, TSHZ3, HERC4, MYB, ACTA1, RGP1, TAPT1, CYB561D1, RNF123, ZIC3, WEE1, WWC1, CDX1, FOS, C3orf18, GABRA1, FBXO33, DYNC1I1, CARHSP1, BACH1, CD274, FGF7, VAV3, TP53INP1,
TM6SF1, BRWD3, H3-3A, HNRNPA3, ZNF385D, SPI1, TCF7L2, NDFIP1, JARID2, TMPRSS11BNL, RPS6KB1, TAOK1, ACTL7A, TMEM202, ARID2, PICALM, G2E3, CSNK1A1, ETS1, TCF4, CEBPB, DET1, VMA21

Score from -0.4 to -0.2 (155):
ZC2HC1C, FOXO3, PKN2, SATB1, PODN, RSPO2, ZNF248, IKBKE, VTI1B, SOCS5, FBXO30, TRMT1L, SOX10, S100PBP, FAM135A, BSDC1, COL21A1, MAP3K10, SGK3, BCL10, FLJ20373, TSPAN14, GMCL1, SOX1, ELOC,
QKI, TOMM34, LCA5, CACUL1, CREBRF, ELK3, LCORL, C9orf78, KCTD3, MGP, CSF1R, UPP2, SPRED1, MEIS1, ZBTB38, RAB11FIP2, HIVEP2, SMARCA4, LRRC59, DHX40, SMAD1, SOCS1, CARD11, S1PR1, AICDA,
ZPLD1, PKIA, XKR4, TMEM200C, TRIM32, FGF9, CKAP5, KPNA1, PRKAR1A, TMEM33, OLFML3, FOSL2, PAXBP1, DNAJB7, LINC03122, CEP41, SWSAP1, NKX3-1, KIAA0087, RAP1B, METTL21A, CBFB, ETV3, IAPP, FBXL17,
E2F2, LSM14A, UQCR11, SALL1, LCOR, NFIA, MYBL1, TCIM, TOMM20, TAB2, MTREX, HBP1, EN2, CA13, BPIFB2, KLF3, SCG2, TSSK1B, CDC73, VEZF1, STARD8, DUSP14, JADE1, ATP6V1G1, RELA,
SPTSSA, CEP83, PDSS2, RTKN2, RHEB, MBTD1, ARVCF, INSIG2, RAB5C, RCN2, BAG5, KRAS, LINC02860, DMTF1, KDM3A, KDM5B, NRG3, CTLA4, TBR1, COPS3, CNIH1, HIF1A, PATJ, PRKD1, MPEG1,
SEPHS1, SACK1D, FUT9, MYO1D, SGIP1, GDF6, SETD7, SLC33A1, RPS6KA3, EPHA3, PIK3CA, IL6ST, C8orf44-SGK3, TRIM23, ATXN1L, MAP3K7, SEPTIN11, RAPGEF2, NGEF, WBP1L, USP8, SAMD12, MEF2A, RBAK, HMGCS1,
CHAF1A, GNAS, PALD1, ZNF618, CSNK1G2

Score weaker than -0.2, or not scored (352):
AAK1, ABCB11, ABHD2, ACVR1, ACVR2A, ACVR2B, ADAM10, AGFG1, AGO3, AGO4, AHCYL2, ALG6, ANKFY1, ANKRD6, ANTXR2, APC, ARID4A, ARL5B, ARRB2, ASTN1, ATAD2B, ATP6V1C1, BAIAP2L1, BCAT1, BCLAF3,
BCORL1, BDNF, BLTP3B, BNC2, BRD1, BRWD1, BTBD3, C15orf61, C6orf89, CAB39, CACNA1C, CACNA2D1, CACNB4, CAMK4, CASD1, CBFA2T2, CBL, CD47, CD99L2, CDC37, CDC42EP1, CHD7, CHD8, CHD9, CLCC1,
CLCN5, CLDN1, CNGB3, CNTN4, COLGALT1, CPEB4, CREB1, CSF2RB, CSRNP2, CTDSPL2, CTTNBP2NL, CYP7B1, DCP2, DCUN1D3, DHFR, DNAJB1, DOCK11, DOK6, DUSP7, EBF1, EBF3, ECT2L, EEF2, EEFSEC, EHD1,
EHF, EIF5B, ELAVL2, ELAVL4, ELF4, ELL2, EMP2, EMSY, ENTPD5, ENTPD7, EPAS1, EPC2, ERN1, ETNK2, ETV1, EXOSC7, F13A1, FAHD2A, FAM168A, FAM204A, FBXO11, FBXO22, FGF2, FLT1, FOXK1,
FOXP1, FTO, FUBP1, FXR1, FYRD1, FZD5, G3BP1, G3BP2, GAB3, GABRB2, GATA3, GATAD2B, GOLGA3, GPD1L, GPM6B, GPR137B, GRIN2A, GRIP1, GRSF1, GSK3B, HAUS6, HCFC2, HECW1, HECW2, HELZ,
HHIP, HOOK1, HS3ST3A1, HYCC1, ICOSLG, IL17RB, IL6R, INKA2, INPP5D, IRF2BP2, ISCA2, ITK, KANSL1, KBTBD2, KCNA1, KCTD7, KDM2A, KDM7A, KIF26B, KIF3A, KIF6, KLHL27, KLHL8, KPNA4, KSR1,
LETMD1, LNX2, LRP12, LRP1B, LRRC40, LRRC8B, LZIC, MAFB, MAP3K20, MARK2, MBD5, MEX3B, MFAP3, MID2, MIDN, MIER3, MMP16, MORC3, MSH6, MSI2, MYLK, MYLK4, MYO10, MYPN, N4BP1,
NAA50, NAV3, NFASC, NFAT5, NFIB, NFIX, NFYA, NMT2, NOVA1, NPHP3, NR1H3, NR2F2, NR3C2, NSA2, NUDT4, NUFIP2, NUP43, OSBPL2, OTUB2, OTULINL, PALLD, PAM, PANK1, PARD3B, PCSK9,
PDE12, PDE3A, PDE7A, PDE9A, PDS5A, PEA15, PEG3, PELI1, PHC2, PIAS1, PIK3R1, PITPNM3, PLAG1, PLCE1, PLD5, PLEKHG3, PPIL2, PPP1R3A, PPTC7, PRMT9, PROX1, PSKH1, PSMG1, PTAR1, PTPN4,
PTPRD, PTPRJ, PURB, RAB30, RAB3B, RAPGEF4, RAPH1, RBMS3, RCOR1, RDX, RELCH, REPS2, RFX3, RHOQ, RICTOR, RLIM, RNF111, RNF149, RORA, RP11-195F19.5, RPS6KA5, RPTOR, RREB1, RSRC2, SAP30L,
SATB2, SCML2, SCN1A, SEC14L5, SEC61A2, SEMA5A, SERTAD2, SESN3, SH3PXD2A, SHANK2, SHH, SHOX, SIM2, SIRT1, SKI, SLA, SLC12A6, SLC2A12, SLC35E2A, SLC35E2B, SLC35F5, SMAD2, SMAD5, SMARCAD1, SMIM13,
SMNDC1, SMS, SMTNL1, SMUG1, SMURF2, SOCS6, SOS1, SOX11, SP3, SPIN1, SPIN3, SPOCK1, SPTY2D1, SRCAP, ST8SIA2, STON1, STRN3, STXBP5L, SUFU, SYT10, SYVN1, TADA2B, TBC1D15, TBCK, TBX20,
TCF12, TCHP, TENM3, TERF1, TFDP2, TGFBR2, THAP6, TIA1, TLCD5, TLE4, TM9SF3, TMEM250, TNIK, TPD52, TRAF3, TRIM44, TRPS1, UBN2, UBQLN2, UBR1, UBTD2, ULK2, USP14, USP48, USP9X,
UST, VCF1, VPS13B, VPS53, VTI1A, WDR41, WNK1, WNK3, XIAP, XRN1, YWHAE, YWHAZ, ZBTB16, ZBTB18, ZBTB39, ZC3H12B, ZDHHC20, ZFP3, ZFP36L2, ZMYM2, ZMYND11, ZNF236, ZNF518B, ZNF644, ZNF703,
ZNRF3, ZSWIM6

microRNA family: miR-155-5p (seed UAAUGCU)
Members: hsa-miR-155-5p UUAAUGCUAAUCGUGAUAGGGGU
